Organism: Homo sapiens
Source: Orphanet rare diseases and associated genes

Associated genes (1):
- PDK3 (pyruvate dehydrogenase kinase 3): disease-causing germline mutation(s) (gain of function), PMID:23297365

Disease: X-linked Charcot-Marie-Tooth disease type 6
A type of rare X-linked Charcot-Marie-Tooth disease characterized by slowly progressive, principally axonal, peripheral sensorimotor neuropathy. Patients present with distal muscle weakness and atrophy of the lower extremities, as well as distal, panmodal sensory abnormalities, bilateral foot deformities (pes cavus and clawed toes), absent ankle reflexes, gait abnormalities (steppage gait, decreased hand grip strength and dexterity with variable severity. Males are typically more severely affected than carrier females (some reported to remain asymptomatic) and usually present with an earlier age of onset (within the first 13 years of life).
Identifier: ORPHA:352675
Parent terms: is a X-linked Charcot-Marie-Tooth disease
